# polynucleotide 5' dephosphorylation

Organism: Candidozyma auris
Source: Gene Ontology annotations
Aspect: biological process
Evidence codes: IEA electronic annotation

The process of removing one or more phosphate groups from the 5' end of a polynucleotide.

Genes annotated directly (1):
- B9J08_000979: acts upstream of or within, IEA

Identifier: GO:0098507
Parent terms: is a nucleobase-containing compound metabolic process; is a dephosphorylation; is a macromolecule metabolic process
